autosomal recessive cutis laxa type IB
Xenopus tropicalis, Alliance of Genome Resources disease annotations

An autosomal recessive cutis laxa type I characterized by disturbed elastic fiber formation resulting in severe systemic connective tissue abnormalities that has material basis in homozygous or compound heterozygous mutation in the EFEMP2 gene on chromosome 11q13.

Identifier: DOID:0070133
Synonyms: ARCL1B; autosomal recessive cutis laxa type 1B
Parent terms: is a autosomal recessive cutis laxa type I
Evidence codes: IEA electronic annotation

Associated genes (1):
- efemp2 (EGF containing fibulin extracellular matrix protein 2): implicated via orthology, IEA based on EFEMP2 (Hsa)
